# PD132206

Organism: Homo sapiens
Source: Probes & Drugs

Targets (6):
- CYP1A2 (cytochrome P450 family 1 subfamily A member 2): biochemical pActivity 4.4
- CYP2C19 (cytochrome P450 family 2 subfamily C member 19): biochemical pActivity 5.3
- CYP2D6 (cytochrome P450 family 2 subfamily D member 6 (gene/pseudogene)): biochemical pActivity 7.5
- HSD17B10 (hydroxysteroid 17-beta dehydrogenase 10): biochemical pActivity 4.4
- LEF: biochemical pActivity 5.3
- TSHR (thyroid stimulating hormone receptor): biochemical pActivity 4.8
